CEBPB (CCAAT enhancer binding protein beta)
Homo sapiens, ChEA3 tissue library, adipose

Content: genes co-expressed with the factor in samples of this tissue

Co-expressed genes (300):
ATP5F1D, ZNF428, WDR18, INAFM1, NUBP2, GALNS, BCKDHA, XAB2, LRP3, CARD19, TBC1D22A, TSPAN4, TUSC1, CST3, TRIP6, ZNF768, UBXN6, CPTP, TOLLIP, IRF2BP1, RBM38, ABHD17A, PIM3, PPP1R16A, MBD3,
SSBP4, TMUB1, SOX18, JUND, CLPP, TSPO, SCAND1, PCNX3, CCDC106, NR1H2, MAP3K10, FBXW5, UBE2J2, LAGE3, MZT2B, ABCA2, ZNF358, RALY, GNG5, MRPL41, CTBP1, ZNF579, CSNK1G2, TSR3, AGAP3,
WIZ, TRMT61A, LIME1, RBM42, AGPAT2, PIGQ, DPP7, G0S2, FBXL15, MIB2, MAP1LC3A, CKB, DVL1, CAVIN3, BAD, TMEM259, ZNF524, GLI4, THAP3, GAS2L1, ZNF787, MRPL38, TLNRD1, ECI1, DOHH,
RHOG, CDC34, UBALD1, POLR2L, FKBP8, RNF208, SLC33A2, C8orf82, PLPPR2, GNA11, LOC440461, ALKBH7, CACTIN, UPF1, SLC2A4RG, FAM174C, ZNF865, BRAT1, VGLL4, RFNG, TMEM160, SEMA3F, NME3, GPAA1, CTU1,
CCDC124, DNAL4, FAM89B, CDK2AP2, AXIN1, CITED4, EHD1, STK11, MESP1, TRIR, RABAC1, MRPL34, MED26, H1-10, LRFN4, ABHD16B, BCAR1, DECR2, MCRIP1, FAUP1, C1orf159, AURKAIP1, AP5B1, MRPS26, SDHAF1,
NDUFB7, SLC39A3, GPBAR1, DDA1, MIIP, ZNF628, GPX1, NDUFAB1, LZTS2, ZGPAT, SELENOM, RAB11B, PTDSS2, PLEKHM2, POLRMT, ZDHHC8, ANTKMT, SAMD1, SLC38A10, FAAP20, ZBTB7B, RELB, GET4, ZFTRAF1, NOP10,
TMEM250, TSSC4, BSG, ARFRP1, SLC75A1, MRPS34, JOSD2, MMP15, CFD, ANAPC11, PFKL, RTL8C, SOCS1, AVP, TRAPPC6A, ZC3H3, GUK1, KIAA2013, NDUFS8, EMC6, YJU2B, HMG20B, NPTXR, UQCR11, RNPEPL1,
GTPBP6, SSNA1, BTBD2, ZNF598, STRN4, METRNL, ABCD1, DUSP23, BBLN, SAC3D1, SDF4, TSC22D4, CDC42EP2, TELO2, TP53I13, A4GALT, GIPC1, PIAS4, NR2F6, CXXC5, DPM3, CLUH, SCRIB, ASPSCR1, SIX5,
MACROD1, SF3A2, NAA80, IRF2BPL, CLCN7, RPS19BP1, MIDN, C19orf73, BOK, CTDP1, IDUA, E4F1, RABL6, UBTD1, GPT, XKR8, HSPB2-C11orf52, PTPN23, DNAJC30, SELENOH, TMEM175, YIPF2, PPP1R37, ZNF467, ALDH16A1,
AKT1S1, SIRT6, NAA38, NAGLU, ZFPL1, PAXX, PWWP2B, ROMO1, NICOL1, GRINA, MRPL12, ZBTB7A, MRPL4, MYPOP, RP4-583P15.15, PCDHGB2, ZNHIT2, PIN1, SH3GL1, NDUFS7, NDUFA11, APBA3, MAMDC4, MAP1S, PHETA1,
COX8A, HSPB1, COX6A1, MADCAM1, PEX10, MXD4, CHCHD2, ARSA, PHPT1, UNC93B1, C1orf122, HEXD, CENPB, ZNF503, MRPL43, POMC, SLC67A1, RNF126, RNF123, SMIM1, OGFR, COQ4, BRF1, GRAMD4, STUM,
CBX4, CHLSN, DDT, CLDN23, SCAF1, SLC67A1-AS, CHCHD10, COX5B, SPSB2, H2AJ, INTS1, PALM, CORO1B, DNPH1, ARHGDIA, PARD6G, CHADL, NELFA, ETV2, COPE, PHLDA3, FAM50B, RARA, AJM1, GLTPD2
